Organism: Homo sapiens
Source: Harmonizome dataset GO Biological Process Annotations
Set type: biological process
Association: gene-biological process associations from curated gene annotations
Measurement: association by literature curation

Genes (8):
CITED1, PAX2, WNT9B, PAX8, LIF, GDNF, STAT1, IFNG

Gene list: regulation of mesenchymal to epithelial transition involved in metanephros morphogenesis
Any process that modulates the rate, frequency or extent of the transition where a mesenchymal cell establishes apical/basolateral polarity,forms intercellular adhesive junctions, synthesizes basement membrane components and becomes an epithelial cell that will contribute to the shaping of the metanephros. (Gene Ontology, GO_0003339)
Link: http://amigo.geneontology.org/amigo/term/GO:0003339
